Gene set: rtel1
Species: Homo sapiens
Database: Harmonizome dataset GeneRIF Biological Term Annotations
Description: regulator of telomere elongation helicase 1. This gene encodes a DNA helicase which functions in the stability, protection and elongation of telomeres and interacts with proteins in the shelterin complex known to protect telomeres during DNA replication. Mutations in this gene have been associated with dyskeratosis congenita and Hoyerall-Hreidarsson syndrome. Read-through transcription of this gene into the neighboring downstream gene, which encodes tumor necrosis factor receptor superfamily, member 6b, generates a non-coding transcript. Alternative splicing results in multiple transcript variants encoding different isoforms. [provided by RefSeq, Sep 2013] (NCBI Entrez Gene Database, 51750)
Set type: biological term
Association: gene-biological term associations from literature-supported statements describing functions of genes
Measurement: association by literature curation

Genes (7):
BTBD2 CDKN2B HMGA2 LIG4 RTEL1 TERF1 TERT
